Gene set: CPNE2
Species: Homo sapiens
Database: Enrichr library BioPlex 2017
Set type: proteins that physically interact with the named protein or belong to its complex
Resource: http://bioplex.hms.harvard.edu/

Genes (34):
- AFDN (afadin, adherens junction formation factor)
- DDI2 (DDI proteasomal shuttling factor 2)
- DNM1L (dynamin 1L)
- EBF3 (EBF transcription factor 3)
- EIF3A (eukaryotic translation initiation factor 3 subunit A)
- EIF3H (eukaryotic translation initiation factor 3 subunit H)
- HDGF (heparin binding growth factor)
- HIP1 (huntingtin interacting protein 1)
- INTS3 (integrator complex subunit 3)
- NEK1 (NIMA related kinase 1)
- NEK3 (NIMA related kinase 3)
- NOC2L (NOC2 like nucleolar associated transcriptional repressor)
- NUP54 (nucleoporin 54)
- NUP58 (nucleoporin 58)
- NUP62 (nucleoporin 62)
- OSBPL3 (oxysterol binding protein like 3)
- PIBF1 (progesterone immunomodulatory binding factor 1)
- POLR2A (RNA polymerase II subunit A)
- POLR2B (RNA polymerase II subunit B)
- POLR2D (RNA polymerase II subunit D)
- POLR2I (RNA polymerase II subunit I)
- POLR2J (RNA polymerase II subunit J)
- POLR2M (RNA polymerase II subunit M)
- RABEP2 (rabaptin, RAB GTPase binding effector protein 2)
- RABGEF1 (RAB guanine nucleotide exchange factor 1)
- RNF138 (ring finger protein 138)
- RPAP2 (RNA polymerase II associated protein 2)
- SUPT5H (SPT5 homolog, DSIF elongation factor subunit)
- TMEM185A (transmembrane protein 185A)
- TXLNA (taxilin alpha)
- TXLNG (taxilin gamma)
- USP24 (ubiquitin specific peptidase 24)
- ZDBF2 (zinc finger DBF-type containing 2)
- ZNF318 (zinc finger protein 318)
